SIBVL
Caenorhabditis elegans, Alliance of Genome Resources curated wild-type expression

Receives a few synapses in the ring, has a posteriorly directed process that runs sublaterally

Identifier: WBbt:0004978
Parent terms: is a SIB; is a head neuron; is a embryonic cell; part of ventral ganglion (ant)

Genes expressed here (45):
- unc-9 (Innexin;Innexin unc-9): (Nematoda Life Stage, in situ reporter) PMID:19621339
- syg-1 (Ig-like domain-containing protein;Synaptogenesis protein syg-1): (Nematoda Life Stage, in situ reporter) PMID:19341471
- zfh-2 (Zinc Finger and Homeobox;Zinc finger homeobox protein 4;Zinc finger protein): (L4 larva Ce, expression assay) PMID:32814896
- ceh-100 (Homeobox domain-containing protein): (L4 larva Ce, expression assay) PMID:32814896
- unc-17 (Vesicular acetylcholine transporter unc-17): (Nematoda Life Stage, in situ reporter) PMID:26705699
- acr-15 (Acetylcholine receptor subunit alpha-type acr-15): (Nematoda Life Stage, in situ reporter) PMID:17081982
- unc-42 (Homeobox protein unc-42): (Nematoda Life Stage, immunohistochemistry) PMID:10207148; (Nematoda Life Stage, in situ reporter) PMID:26705699; 3 more
- kal-1 (WAP-type 'four-disulfide core): (Nematoda Life Stage, in situ reporter) PMID:32273286
- unc-7 (Innexin;Innexin unc-7): (Nematoda Life Stage, in situ reporter) PMID:19621339
- ceh-88 (Homeobox domain-containing protein): (L4 larva Ce, in situ reporter) PMID:32814896
- hlh-16 (BHLH domain-containing protein): (Nematoda Life Stage, in situ reporter) PMID:21737278
- knl-1 (Outer kinetochore KNL1 complex subunit knl-1): (Nematoda Life Stage, expression assay) PMID:38656792
- ndc-80 (Kinetochore protein ndc-80): (Nematoda Life Stage, expression assay) PMID:38656792
- grk-2 (G protein-coupled receptor kinase 2): (Nematoda Life Stage, in situ reporter) PMID:28968387
- dop-2 (Dopamine receptor 2): (Nematoda Life Stage, in situ reporter) PMID:14568548; (Nematoda Life Stage, in situ reporter) PMID:33378642
- glr-5 (GLutamate Receptor family (AMPA)): (Nematoda Life Stage, in situ reporter) PMID:11222641
- lim-4 (LIM/homeobox protein lim-4): (L4 larva Ce, in situ reporter) PMID:32814896
- vab-8 (Kinesin-like protein vab-8): (Nematoda Life Stage, immunohistochemistry) PMID:9581759
- glr-4 (GLutamate Receptor family (AMPA)): (Nematoda Life Stage, in situ reporter) PMID:11222641; (Nematoda Life Stage, in situ reporter) PMID:33378642
- sax-3 (Protein sax-3): (Nematoda Life Stage, in situ reporter) PMID:9458046; (Nematoda Life Stage, in situ reporter) PMID:33378642
- rig-6 (Contactin rig-6): (Nematoda Life Stage, in situ reporter) PMID:19341471
- ceh-30 (Homeobox protein ceh-30): (L4 larva Ce, in situ reporter) PMID:32814896
- acr-16 (Acetylcholine receptor subunit alpha-type acr-16): (Nematoda Life Stage, in situ reporter) PMID:17081982
- inx-9 (Innexin): (Nematoda Life Stage, in situ reporter) PMID:19621339
- inx-12 (Innexin-12): (Nematoda Life Stage, in situ reporter) PMID:19621339
- lin-41 (Protein lin-41): (Nematoda Life Stage, expression assay) PMID:35622497
- cho-1 (High-affinity choline transporter 1): (Nematoda Life Stage, in situ reporter) PMID:26705699; (Nematoda Life Stage, in situ reporter) PMID:33378642
- zag-1 (Zinc finger E-box-binding homeobox protein zag-1): (L4 larva Ce, in situ reporter) PMID:32814896
- nmr-1 (LITAF domain-containing protein): (Nematoda Life Stage, in situ reporter) PMID:33378642
- ceh-39 (Homeobox protein ceh-39): (L4 larva Ce, in situ reporter) PMID:32814896
- ceh-82 (Homeobox domain-containing protein): (L4 larva Ce, in situ reporter) PMID:32814896
- coel-1 (Tubulin-specific chaperone cofactor E-like protein): (Nematoda Life Stage, in situ reporter) PMID:24098140
- ser-2 (G-protein coupled receptors family 1 profile domain-containing protein;Tyramine receptor Ser-2): (Nematoda Life Stage, in situ reporter) PMID:33378642
- ceh-58 (Homeobox domain-containing protein): (L4 larva Ce, expression assay) PMID:32814896
- ceh-48 (One cut domain family member): (L4 larva Ce, in situ reporter) PMID:32814896
- exc-7 (RRM domain-containing protein): (newly molted young adult hermaphrodite Ce, expression assay) PMID:32550450
- ceh-74 (Homeobox domain-containing protein): (L4 larva Ce, in situ reporter) PMID:32814896
- ceh-24 (Homeobox protein ceh-24): (Nematoda Life Stage, in situ reporter) PMID:28244369; (Nematoda Life Stage, in situ reporter) PMID:33378642; 9 more
- ceh-21 (Homeobox protein ceh-21): (L4 larva Ce, in situ reporter) PMID:32814896
- ceh-89 (Homeodomain-only protein): (L4 larva Ce, expression assay) PMID:32814896
- ceh-38 (Homeobox protein ceh-38;One cut domain family member): (L4 larva Ce, in situ reporter) PMID:32814896
- ceh-41 (Homeobox domain-containing protein): (L4 larva Ce, in situ reporter) PMID:32814896
- ceh-44 (Homeobox protein cut-like ceh-44): (L4 larva Ce, expression assay) PMID:32814896
- ceh-17 (Homeobox protein ceh-17): (Nematoda Life Stage, immunohistochemistry) PMID:10887091
- tmc-1 (Transmembrane channel-like protein 1): (Nematoda Life Stage, in situ reporter) PMID:25695879
